Gene set: LINC01700
Species: Homo sapiens
Database: Enrichr library lncHUB lncRNA Co-Expression
Set type: genes whose expression correlates most with the named gene across public RNA-seq samples
Resource: https://amp.pharm.mssm.edu/lnchub/

Genes (100):
- TXK (TXK tyrosine kinase)
- NEK3 (NIMA related kinase 3)
- RSRP1 (arginine and serine rich protein 1)
- AP4B1 (adaptor related protein complex 4 subunit beta 1)
- CDK10 (cyclin dependent kinase 10)
- NCF4 (neutrophil cytosolic factor 4)
- HDAC10 (histone deacetylase 10)
- CCDC88B (coiled-coil and HOOK domain protein 88B)
- FAM3D (FAM3 metabolism regulating signaling molecule D)
- RXFP4 (relaxin family peptide/INSL5 receptor 4)
- CES3 (carboxylesterase 3)
- PRSS33 (serine protease 33)
- LINC03040 (long independently transcribed non-coding RNA 3040)
- ADGRG5 (adhesion G protein-coupled receptor G5)
- IL3RA (interleukin 3 receptor subunit alpha)
- SLC26A6 (solute carrier family 26 member 6)
- GIPC2 (GIPC PDZ domain containing family member 2)
- QTRT1 (queuine tRNA-ribosyltransferase catalytic subunit 1)
- PRDX5 (peroxiredoxin 5)
- SPNS3 (SPNS lysolipid transporter 3, sphingosine-1-phosphate (putative))
- HOXB9 (homeobox B9)
- ANO9 (anoctamin 9)
- LY6G5B (lymphocyte antigen 6 family member G5B)
- NPIPB13 (nuclear pore complex interacting protein family, member B13)
- SATB2 (SATB homeobox 2)
- PLCB2 (phospholipase C beta 2)
- ETS2 (ETS proto-oncogene 2, transcription factor)
- ANKZF1 (ankyrin repeat and zinc finger peptidyl tRNA hydrolase 1)
- MATCAP1 (microtubule associated tyrosine carboxypeptidase 1)
- CDX1 (caudal type homeobox 1)
- NPIPB5 (nuclear pore complex interacting protein family member B5)
- RUBCNL (rubicon like autophagy enhancer)
- CDHR1 (cadherin related family member 1)
- NPIPB4 (nuclear pore complex interacting protein family member B4)
- ADAT2 (adenosine deaminase tRNA specific 2)
- FAM156A (family with sequence similarity 156 member A)
- RNF43 (ring finger protein 43)
- EPHB2 (EPH receptor B2)
- SPAG1 (sperm associated antigen 1)
- PGGHG (protein-glucosylgalactosylhydroxylysine glucosidase)
- ENGASE (endo-beta-N-acetylglucosaminidase)
- RNF186 (ring finger protein 186)
- TEC (tec protein tyrosine kinase)
- NPIPB11 (nuclear pore complex interacting protein family member B11)
- LENG8 (leukocyte receptor cluster member 8)
- TSPAN8 (tetraspanin 8)
- SPIRE2 (spire type actin nucleation factor 2)
- TRABD2A (TraB domain containing 2A)
- ASCL2 (achaete-scute family bHLH transcription factor 2)
- SH3BP2 (SH3 domain binding protein 2)
- DOC2A (double C2 domain alpha)
- OR2G2 (olfactory receptor family 2 subfamily G member 2)
- RNF220 (ring finger protein 220)
- TMEM89 (transmembrane protein 89)
- LHFPL7 (LHFPL tetraspan subfamily member 7)
- HOXA6 (homeobox A6)
- NPIPB6 (nuclear pore complex interacting protein family member B6)
- FAM156B (family with sequence similarity 156 member B)
- FUT5 (fucosyltransferase 5)
- FAM229A (family with sequence similarity 229 member A)
- HOXA9 (homeobox A9)
- ATP10B (ATPase phospholipid transporting 10B (putative))
- GVQW3 (GVQW motif containing 3)
- EPS8L3 (EPS8 signaling adaptor L3)
- MYO15B (myosin XVB)
- AGAP4 (ArfGAP with GTPase domain, ankyrin repeat and PH domain 4)
- NPIPB3 (nuclear pore complex interacting protein family member B3)
- AIFM3 (AIF family member 3)
- MSH5-SAPCD1 (MSH5-SAPCD1 readthrough (NMD candidate))
- NPIPB7 (nuclear pore complex interacting protein family member B7)
- SPMIP10 (sperm microtubule inner protein 10)
- TSPAN32 (tetraspanin 32)
- FAM193B (family with sequence similarity 193 member B)
- C20orf202 (chromosome 20 open reading frame 202)
- CEP43 (centrosomal protein 43)
- EXD3 (exonuclease 3'-5' domain containing 3)
- TMEM74B (transmembrane protein 74B)
- NOXO1 (NADPH oxidase organizer 1)
- SEC31B (SEC31 homolog B, COPII component)
- FHIP1B (FHF complex subunit HOOK interacting protein 1B)
- NPIPB8 (nuclear pore complex interacting protein family member B8)
- HSF4 (heat shock transcription factor 4)
- COX19 (cytochrome c oxidase assembly factor COX19)
- SPPL2B (signal peptide peptidase like 2B)
- ZNF169 (zinc finger protein 169)
- ERCC5 (ERCC excision repair 5, endonuclease)
- MLKL (mixed lineage kinase domain like pseudokinase)
- D2HGDH (D-2-hydroxyglutarate dehydrogenase)
- HTR4 (5-hydroxytryptamine receptor 4)
- ZNF276 (zinc finger protein 276)
- ATG16L2 (autophagy related 16 like 2)
- LRIT2 (leucine rich repeat, Ig-like and transmembrane domains 2)
- DEFB130B (defensin beta 130B)
- CPNE7 (copine 7)
- DFFB (DNA fragmentation factor subunit beta)
- CENPT (centromere protein T)
- CDX2 (caudal type homeobox 2)
- SPN (sialophorin)
- NPIPB12 (nuclear pore complex interacting protein family member B12)
- ARGLU1 (arginine and glutamate rich 1)
